# GO0061002 negative regulation of dendritic spine morphogenesis

Organism: Homo sapiens
Source: miEAA, miRWalk GO mature

microRNAs (36):
- hsa-miR-222-3p
- hsa-miR-29a-3p
- hsa-miR-181b-5p
- hsa-miR-221-3p
- hsa-miR-205-5p
- hsa-miR-494-3p
- hsa-miR-214-3p
- hsa-miR-93-5p
- hsa-miR-217-5p
- hsa-miR-519c-3p
- hsa-miR-26a-5p
- hsa-miR-519d-3p
- hsa-miR-335-5p
- hsa-miR-141-3p
- hsa-miR-107
- hsa-miR-23b-3p
- hsa-miR-216a-5p
- hsa-miR-193b-3p
- hsa-miR-144-3p
- hsa-miR-124-3p
- hsa-miR-23a-3p
- hsa-mir-106a
- hsa-miR-17-5p
- hsa-miR-21-5p
- hsa-miR-19a-3p
- hsa-miR-20a-5p
- hsa-miR-103a-3p
- hsa-miR-9-5p
- hsa-miR-18a-5p
- hsa-miR-22-3p
- hsa-miR-29b-3p
- hsa-miR-106b-5p
- hsa-miR-19b-3p
- hsa-miR-218-5p
- hsa-miR-519a-3p
- hsa-mir-106b
